Organism: Homo sapiens
Source: DSigDB
Evidence: PubChem bioassay activity

Targets (2):
- PLK1 (polo like kinase 1): Potency 26.6795 uM
- TDP1 (tyrosyl-DNA phosphodiesterase 1): Potency 2.5929 uM

Compound: Imidacloprid
